Disease: Noonan syndrome 6
Species: Mus musculus
Database: Alliance of Genome Resources disease annotations
Description: A Noonan syndrome that has material basis in heterozygous mutation in the NRAS gene on chromosome 1p13.
Identifier: DOID:0060584
Synonyms: NS6
Parent terms: is a autosomal dominant disease; is a Noonan syndrome
Evidence codes: IEA electronic annotation

Associated genes (1):
- Nras (Nras proto-oncogene, GTPase): implicated via orthology, IEA based on NRAS (Hsa)
